Antipyrine Action Pathway
Mus musculus, SMPDB, Enrichment Map gene sets

Identifier: SMP0000692
Note: members projected from human orthologs

Genes (28):
- Ptgds (prostaglandin D2 synthase (brain))
- Tbxas1 (thromboxane A synthase 1, platelet)
- Alox15 (arachidonate 15-lipoxygenase)
- Cyp2j6 (cytochrome P450, family 2, subfamily j, polypeptide 6)
- Gpx1 (glutathione peroxidase 1)
- Alox8 (arachidonate 8-lipoxygenase)
- Ptgs2 (prostaglandin-endoperoxide synthase 2)
- Akr1c18 (aldo-keto reductase family 1, member C18)
- Cyp4f17 (cytochrome P450, family 4, subfamily f, polypeptide 17)
- Lta4h (leukotriene A4 hydrolase)
- Cyp2e1 (cytochrome P450, family 2, subfamily e, polypeptide 1)
- Ptges (prostaglandin E synthase)
- Cyp4f18 (cytochrome P450, family 4, subfamily f, polypeptide 18)
- Alox12b (arachidonate 12-lipoxygenase, 12R type)
- Cyp2c65 (cytochrome P450, family 2, subfamily c, polypeptide 65)
- Ggt1 (gamma-glutamyltransferase 1)
- Ptgis (prostaglandin I2 (prostacyclin) synthase)
- Cyp2b10 (cytochrome P450, family 2, subfamily b, polypeptide 10)
- Alox12 (arachidonate 12-lipoxygenase)
- Ltc4s (leukotriene C4 synthase)
- Alox5 (arachidonate 5-lipoxygenase)
- Cbr1 (carbonyl reductase 1)
- Cyp4f15 (cytochrome P450, family 4, subfamily f, polypeptide 15)
- Cyp2u1 (cytochrome P450, family 2, subfamily u, polypeptide 1)
- Cyp4a32 (cytochrome P450, family 4, subfamily a, polypeptide 32)
- Ephx2 (epoxide hydrolase 2, cytoplasmic)
- Ptgs1 (prostaglandin-endoperoxide synthase 1)
- Prxl2b (peroxiredoxin like 2B)
